Organism: Gallus gallus
Source: miEAA, miRBase Seed family mature

microRNAs (1):
- gga-miR-12248-5p

microRNA set: CAGCCCA
